GO term: monocyte extravasation
Species: Bos taurus
Database: Gene Ontology annotations
Description: The migration of a monocyte from the blood vessels into the surrounding tissue.
Identifier: GO:0035696
Parent terms: is a cellular extravasation; is a mononuclear cell migration; is a myeloid leukocyte migration
Aspect: biological process
Evidence codes: IEA electronic annotation

Genes annotated directly (2):
- JAML (junction adhesion molecule like): involved in, IEA
- PECAM1 (platelet and endothelial cell adhesion molecule 1): involved in, IEA
